Phenotype: transient cell fusion during mating
Species: Schizosaccharomyces pombe
Database: PomBase single-locus phenotype annotations
Description: A cellular process phenotype in which cells fuse for a much shorter time than normal during mating, separate with incomplete exchange of cytosol contents, and the conjugation pore then reseals.
Identifier: FYPO:0006671
Synonyms: transient cell fusion during conjugation; transient cytogamy during conjugation; transient cytogamy during mating
Parent terms: is a abnormal cell fusion during mating

Genes whose perturbation gives this phenotype (1):
- cdc42 (Rho family GTPase Cdc42): cdc42-mCherry-SW (fusion_or_chimera, Not assayed or wild type, microscopy) PMID:41855172
